combined oxidative phosphorylation deficiency 49
Homo sapiens, Alliance of Genome Resources disease annotations

A combined oxidative phosphorylation deficiency that has material basis in homozygous or compound heterozygous mutation in the MIEF2 gene on chromosome 17p11.2.

Identifier: DOID:0112110
Synonyms: COXPD49
Parent terms: is a autosomal recessive disease; is a combined oxidative phosphorylation deficiency
Evidence codes: IAGP association of genotype and phenotype

Associated genes (1):
- MIEF2 (mitochondrial elongation factor 2): implicated, IAGP
